Organism: Homo sapiens
Source: miEAA, GO Annotations indirect mature

microRNAs (150):
hsa-let-7a-5p, hsa-let-7b-5p, hsa-let-7c-5p, hsa-let-7d-5p, hsa-let-7e-5p, hsa-let-7f-5p, hsa-let-7g-5p, hsa-let-7i-5p, hsa-miR-103b, hsa-miR-10a-5p, hsa-miR-1179, hsa-miR-122-5p, hsa-miR-124-3p, hsa-miR-1247-3p, hsa-miR-1250-3p, hsa-miR-1273h-5p, hsa-miR-146a-5p, hsa-miR-149-3p, hsa-miR-153-5p, hsa-miR-155-5p, hsa-miR-15b-5p, hsa-miR-16-5p, hsa-miR-1827, hsa-miR-1908-5p, hsa-miR-1910-3p,
hsa-miR-193b-3p, hsa-miR-199a-3p, hsa-miR-199a-5p, hsa-miR-21-5p, hsa-miR-214-5p, hsa-miR-219b-3p, hsa-miR-24-3p, hsa-miR-2467-3p, hsa-miR-26b-5p, hsa-miR-27a-3p, hsa-miR-29a-3p, hsa-miR-29b-3p, hsa-miR-29c-3p, hsa-miR-302f, hsa-miR-30b-3p, hsa-miR-30c-1-3p, hsa-miR-30c-2-3p, hsa-miR-3122, hsa-miR-3123, hsa-miR-3124-3p, hsa-miR-3125, hsa-miR-3150b-3p, hsa-miR-3160-5p, hsa-miR-3165, hsa-miR-3179,
hsa-miR-32-5p, hsa-miR-3202, hsa-miR-329-3p, hsa-miR-335-5p, hsa-miR-34a-5p, hsa-miR-3605-5p, hsa-miR-3612, hsa-miR-3614-3p, hsa-miR-362-3p, hsa-miR-3622b-5p, hsa-miR-363-5p, hsa-miR-3667-3p, hsa-miR-3682-5p, hsa-miR-3689a-3p, hsa-miR-3689b-3p, hsa-miR-3689c, hsa-miR-382-5p, hsa-miR-383-3p, hsa-miR-3913-5p, hsa-miR-3916, hsa-miR-3919, hsa-miR-412-3p, hsa-miR-4253, hsa-miR-4257, hsa-miR-4266,
hsa-miR-4284, hsa-miR-432-5p, hsa-miR-4433a-3p, hsa-miR-4436b-3p, hsa-miR-4458, hsa-miR-4466, hsa-miR-4476, hsa-miR-4493, hsa-miR-4500, hsa-miR-450a-1-3p, hsa-miR-4520-2-3p, hsa-miR-4529-3p, hsa-miR-4632-5p, hsa-miR-4649-3p, hsa-miR-4688, hsa-miR-4695-5p, hsa-miR-4705, hsa-miR-4728-5p, hsa-miR-4746-3p, hsa-miR-4747-5p, hsa-miR-4753-5p, hsa-miR-4768-3p, hsa-miR-4779, hsa-miR-4784, hsa-miR-5196-5p,
hsa-miR-544a, hsa-miR-5696, hsa-miR-579-3p, hsa-miR-583, hsa-miR-6072, hsa-miR-615-3p, hsa-miR-6499-3p, hsa-miR-650, hsa-miR-6507-3p, hsa-miR-6511a-3p, hsa-miR-6511a-5p, hsa-miR-6511b-3p, hsa-miR-6513-5p, hsa-miR-6514-3p, hsa-miR-664b-3p, hsa-miR-6734-3p, hsa-miR-6735-5p, hsa-miR-6743-5p, hsa-miR-6745, hsa-miR-675-5p, hsa-miR-6758-3p, hsa-miR-6779-5p, hsa-miR-6780a-5p, hsa-miR-6785-5p, hsa-miR-6788-5p,
hsa-miR-6799-5p, hsa-miR-6811-3p, hsa-miR-6847-3p, hsa-miR-6847-5p, hsa-miR-6859-5p, hsa-miR-6862-5p, hsa-miR-6868-3p, hsa-miR-6876-5p, hsa-miR-6879-5p, hsa-miR-6883-5p, hsa-miR-6891-3p, hsa-miR-7-5p, hsa-miR-7106-5p, hsa-miR-744-5p, hsa-miR-764, hsa-miR-765, hsa-miR-7843-5p, hsa-miR-7977, hsa-miR-8485, hsa-miR-887-5p, hsa-miR-9-5p, hsa-miR-92a-3p, hsa-miR-92b-3p, hsa-miR-9500, hsa-miR-98-5p

microRNA set: negative regulation of protein secretion (GO:0050709)
